Compound: RS 56812
Species: Homo sapiens
Database: Probes & Drugs

Targets (16):
- ADRA2A (adrenoceptor alpha 2A): biochemical pActivity 5.1
- ADRA2B (adrenoceptor alpha 2B): biochemical pActivity 5.5
- ALOX15 (arachidonate 15-lipoxygenase): biochemical pActivity 4.8
- CHRM1 (cholinergic receptor muscarinic 1): biochemical pActivity 5.0
- CHRM2 (cholinergic receptor muscarinic 2): biochemical pActivity 4.3
- CHRM3 (cholinergic receptor muscarinic 3): biochemical pActivity 4.3
- CHRM4 (cholinergic receptor muscarinic 4): biochemical pActivity 4.6
- CYP1A2 (cytochrome P450 family 1 subfamily A member 2): biochemical pActivity 4.8
- CYP2D6 (cytochrome P450 family 2 subfamily D member 6 (gene/pseudogene)): biochemical pActivity 7.2
- FFP: biochemical pActivity 4.25
- HTR1D (5-hydroxytryptamine receptor 1D): biochemical pActivity 4.4
- HTR2A (5-hydroxytryptamine receptor 2A): biochemical pActivity 4.9
- HTR2C (5-hydroxytryptamine receptor 2C): biochemical pActivity 4.8
- HTR3A (5-hydroxytryptamine receptor 3A): biochemical pActivity 9.6
- HTR3B (5-hydroxytryptamine receptor 3B): biochemical pActivity 9.6
- HTR4 (5-hydroxytryptamine receptor 4): biochemical pActivity 6.6
